# regulation of intracellular cholesterol transport

Organism: Danio rerio
Source: Gene Ontology annotations
Aspect: biological process
Evidence codes: IMP mutant phenotype

Any process that modulates the frequency, rate or extent of the directed movement of cholesterol within cells.

Genes annotated directly (1):
- npc1 (Niemann-Pick disease, type C1): acts upstream of or within, IMP PMID:33079236

Identifier: GO:0032383
Parent terms: is a regulation of cholesterol transport; is a regulation of intracellular sterol transport
Regulates: regulates intracellular cholesterol transport
